Pathway: Myogenesis
Species: Rattus norvegicus
Database: Reactome, Enrichment Map gene sets
Identifier: 10185305
Note: members projected from human orthologs

Genes (24):
- Mef2b (myocyte enhancer factor 2B)
- Myf5 (myogenic factor 5)
- Abl1 (ABL proto-oncogene 1, non-receptor tyrosine kinase)
- Cdc42 (cell division cycle 42)
- Mapk14 (mitogen activated protein kinase 14)
- Tcf4 (transcription factor 4)
- Boc (BOC cell adhesion associated, oncogene regulated)
- Mef2a (myocyte enhancer factor 2a)
- Mef2d (myocyte enhancer factor 2D)
- Mef2c (myocyte enhancer factor 2C)
- Tcf3 (transcription factor 3)
- Tcf12 (transcription factor 12)
- Cdh15 (cadherin 15)
- Mapk12 (mitogen-activated protein kinase 12)
- Myod1 (myogenic differentiation 1)
- Bnip2 (BCL2 interacting protein 2)
- Spag9 (sperm associated antigen 9)
- Ctnna2 (catenin alpha 2)
- Cdh2 (cadherin 2)
- Ctnnb1 (catenin beta 1)
- Mapk11 (mitogen-activated protein kinase 11)
- Myog (myogenin)
- Myf6 (myogenic factor 6)
- Cdon (cell adhesion associated, oncogene regulated)
